Transcription factor: NEUROD6 (neuronal differentiation 6)
Species: Homo sapiens
Database: DoRothEA, low-confidence levels D and E
Confidence scale: A (highest, curated) to E (lowest, predicted from motifs or co-expression)

Confidence E, positive mode of regulation (324):
ABCC12, ACTL6B, ACTL9, ADAM2, ADAM30, ADAMTS19, ADCY8, ADGB, ADGRA1, ADRB3, AFM, AHSP, AMER3, AMY1B, ANKRD34B, ANKRD34C, ARPP21, ASB10, ASCL1, ASIC2, ATOH1, ATP12A, ATP1A3, ATP6V0A4, AVP,
AWAT2, BANF2, BARHL1, BARHL2, BCAN, BPIFA1, BPIFA3, C11orf87, C16orf78, C1orf94, C1QL2, C2orf80, C3orf22, C4orf50, CA10, CABS1, CACNG2, CACNG3, CACNG7, CALY, CAMKV, CARTPT, CBLN2, CBY2, CCDC185,
CCDC33, CCER1, CDK5R2, CDSN, CELA3A, CELF3, CELF5, CFHR5, CHRNA2, CIMIP1, CIMIP4, CLC, CLEC2A, CLPSL1, CNPY1, COL6A5, CPLX2, CPN1, CRH, CSN3, CST9L, CTNNA2, CTXN3, CYLC1, CYLC2,
CYP24A1, DDN, DEFA1B, DEFA4, DEFA6, DEFB119, DEFB123, DGKK, DLL3, DMRT1, DMRTB1, DMRTC2, DPYSL5, EGR4, ELAVL3, F9, FAM163B, FAM216B, FAM25A, FETUB, FEZF2, FMR1NB, FRMPD2, FSCB, FSHB,
FSTL5, FUT9, GABBR2, GABRA1, GABRA3, GABRA5, GABRA6, GABRG1, GABRG2, GABRQ, GAD2, GAL3ST3, GAP43, GARIN3, GARIN5B, GFAP, GH2, GNG13, GP2, GPR22, GPR6, GRID2, GRIN1, GRM4, GSTA3,
GTSF1L, GUCA1A, HBQ1, HCRT, HDGFL1, HOXD13, HPCA, HPCAL4, HRH3, HS3ST4, HTR2C, HTR5A, IGFL1, IL36G, IL37, IQCF3, JPH3, KCNC1, KCNC2, KCNJ4, KCNJ9, KCNQ2, KIF2B, KIF5A, KRT33A,
KRT33B, KRT34, KRT35, KRT38, KRT71, KRT74, KRT77, KRT82, KRT83, KRTAP1-1, KRTAP1-3, KRTAP1-5, KRTAP3-1, KRTAP3-3, KRTAP4-12, KRTAP4-6, KRTAP4-7, KRTAP4-8, KRTAP4-9, KRTAP8-1, KRTAP9-3, KRTAP9-4, LCE1A, LCE1D, LCE1E,
LCE1F, LCE2A, LCE2C, LCE2D, LCE3D, LCE5A, LCE6A, LELP1, LHFPL3, LHX1, LHX2, LHX3, LRFN2, LRRC10, LRTM2, LYPD4, MARCHF11, MARCHF4, MBL2, MMD2, MOBP, MOG, MPPED1, MS4A15, MS4A3,
MT4, MYOD1, NCAN, NEFL, NELL1, NGB, NKX2-1, NKX2-2, NR2E1, NRSN1, NTSR2, NXPH1, OLFM3, OLIG2, OPALIN, OTOS, OTX2, PAQR9, PCDHAC2, PDCL2, PDHA2, PDYN, PGK2, PGLYRP4, PLPPR1,
PLPPR5, PMCH, PMP2, POU3F4, PPP1R17, PPP1R2C, PRKCG, PRODH2, PRR18, PRR30, PRR35, PRR9, PRSS2, PTH, RALYL, RBMXL2, RGS7, RIT2, RLBP1, RNF113B, RPL10L, RPTN, RSPH6A, SAA4, SALL3,
SCN1A, SCRT1, SEMG1, SEMG2, SERPINA7, SERPINB11, SERPINB12, SHD, SIX3, SIX6, SLC17A6, SLC22A6, SLC24A2, SLC25A31, SLC32A1, SLC39A12, SLCO1B1, SLCO6A1, SLITRK1, SMIM43, SMR3B, SNCB, SNTG1, SOHLH1, SPACA1,
SPACA3, SPACA7, SPATA16, SPATA31D1, SPINK4, SPMAP2, SPMIP9, SPOCK3, SPPL2C, SPRR2B, SPRR4, SPZ1, SST, ST8SIA3, STATH, STXBP5L, SYNGR4, SYNPR, TAGLN3, TBATA, TBC1D21, TBR1, TEX55, TMCO5A, TMEM132D,
TMEM229A, TMEM235, TMEM270, TMPRSS11F, TPD52L3, TSBP1, TUNAR, UGT1A7, UGT2B10, UGT3A1, UMOD, UNC5D, UNC93A, UNCX, VSTM1, VSTM2A, VSTM2B, WNT7A, ZBBX, ZDHHC22, ZIC3, ZIC5, ZMAT4, ZNRF4
